bone development disease
Caenorhabditis elegans, Alliance of Genome Resources disease annotations

A bone disease that results in abnormal growth and development located in bone or located in cartilage.

Identifier: DOID:0080006
Synonyms: bone dysplasia; bone dysplasias; developmental bone disease; developmental bone diseases
Parent terms: is a bone disease; is a Developmental Disease
Child terms with annotated genes: Marshall-Smith syndrome (1); developmental dysplasia of the hip (1); craniolenticulosutural dysplasia (1); Miura type epiphyseal chondrodysplasia (1); STAD syndrome (1); FICUS syndrome (1); kyphomelic dysplasia, Itai-Ikegawa type (1); vitamin D-dependent rickets (57); mandibuloacral dysplasia (7); split hand-foot malformation (3); Fuhrmann syndrome (1); camptodactyly-tall stature-scoliosis-hearing loss syndrome (1); Lenz-Majewski hyperostotic dwarfism (2); Malan syndrome (1); clubfoot (12); Proteus syndrome (2); Marfan syndrome (13); dysostosis (99); osteochondrodysplasia (204); nevoid basal cell carcinoma syndrome (6); Acro-Osteolysis (8); Short Stature, Facial Dysmorphism, and Skeletal Anomalies with or without Cardiac Anomalies (1); Bent Bone Dysplasia Syndrome (2); Dwarfism (98)
Further genes annotated only to more specific terms: 398
Evidence codes: IEA electronic annotation; IMP mutant phenotype

Associated genes (26):
- ceh-45 (Homeobox domain-containing protein): implicated via orthology, IEA based on GSC (Hsa)
- copd-1 (putative coatomer subunit delta): implicated via orthology, IEA based on ARCN1 (Hsa)
- daf-12 (Nuclear hormone receptor HR3;Nuclear hormone receptor family member daf-12): implicated via orthology, IEA based on VDR (Hsa)
- DC2.5 (DeHydrogenases, Short chain): implicated via orthology, IEA based on Wwox (Rno)
- dhcr-7 (7-dehydrocholesterol reductase): implicated via orthology, IEA based on LBR (Hsa)
- dhs-7 (NAD(P)-binding protein): implicated via orthology, IEA based on Wwox (Rno)
- dhs-8 (SDR family NAD(P)-dependent oxidoreductase): implicated via orthology, IEA based on Wwox (Rno)
- E04F6.15 (DeHydrogenases, Short chain): implicated via orthology, IEA based on Wwox (Rno)
- F11E6.8 (Protein kinase domain-containing protein;Serine-threonine/tyrosine-protein kinase catalytic domain-containing protein): implicated via orthology, IEA based on MET (Hsa)
- F32A5.8 (DeHydrogenases, Short chain): implicated via orthology, IEA based on Wwox (Rno)
- F59F5.3 (Protein kinase domain-containing protein): implicated via orthology, IEA based on Csf1r (Rno)
- fln-1 (Calponin-homology (CH) domain-containing protein;FiLamiN (actin binding protein) homolog): implicated via orthology, IEA based on FLNB (Hsa)
- fshr-1 (G-protein coupled receptors family 1 profile domain-containing protein): implicated via orthology, IEA based on Tshr (Rno)
- gcy-28 (Receptor-type guanylate cyclase gcy-28): implicated via orthology, IEA based on Npr2 (Mmu)
- gna-1 (Glucosamine 6-phosphate N-acetyltransferase): implicated via orthology, IEA based on GNPNAT1 (Hsa)
- gna-2 (glucosamine-phosphate N-acetyltransferase): implicated via orthology, IEA based on GNPNAT1 (Hsa)
- hrpf-2 (RRM domain-containing protein): implicated via orthology, IEA based on HNRNPH1 (Hsa)
- hsp-6 (Heat shock protein hsp-6): implicated via orthology, IEA based on HSPA9 (Hsa)
- K10H10.6 (Ketoreductase domain-containing protein): implicated via orthology, IEA based on Wwox (Rno)
- lmbr-1 (LIMR family protein R05D3.2): implicated, IMP PMID:38454882
- met-1 (Histone-lysine N-methyltransferase): implicated via orthology, IEA based on NSD1 (Hsa)
- nhr-48 (Nuclear hormone receptor family member nhr-48;Nuclear receptor domain-containing protein): implicated via orthology, IEA based on VDR (Hsa)
- rnp-6 (Poly(U)-binding-splicing factor rnp-6): implicated via orthology, IEA based on PUF60 (Hsa)
- sma-4 (Dwarfin sma-4;MH2 domain-containing protein): implicated via orthology, IEA based on SMAD4 (Hsa)
- tbce-1 (Tubulin-specific chaperone E): implicated via orthology, IEA based on TBCE (Hsa)
- ula-1 (NEDD8-activating enzyme E1 regulatory subunit): implicated via orthology, IEA based on NAE1 (Hsa)
